# PAX4 (paired box 4)

Organism: Homo sapiens
Source: ChEA3 tissue library, pancreas
Content: genes co-expressed with the factor in samples of this tissue

Co-expressed genes (300):
DDC, RIMBP2, VWA5B2, LARP7P4, CDHR3, GLYATL3, RP11-404K5.2, RP11-40A7.2, BTBD17, CACNA2D1, AQP10, MFAP4, HES6, RNF224, ADGRG4, MLXIPL, FTCD, ASIC5, LMX1A, ERICH3, SI, GIPR, CHGA, KCNH6, AGT,
SLC34A3, NEUROD1, FAM181B, FEV, KCTD12, LMX1B, PNMA3, FAR2P4, PROC, VTN, TPH1, MTND4P1, HPN, RAP1GAP2, CCDC162P, NPHS1, RPRML, ST6GALNAC5, ZNF863P, VSTM2L, RASA4, TMEM190, NEURL1, GLT8D2, UGT2B24P,
PLD3, PLXNC1, PHB1P17, PRODH2, OR2L5, NPW, C1QL1, MAN1A1, TSPAN32, ZFTA, PGM5P4, CAMK2N1, CLSTN3, RP11-432M8.19, IGSF1, KLHDC8B, UGT2B7, TMEM164, SEZ6L, AC062016.1, ELFN1, KCNT2, INSM1, PPP2R3B, SLC29A4,
C8B, CELF3, CNIH2, OR8H2, RP11-373A6.1, ADGRA1, AMPD2, HS3ST4, ACSS3, RTN4RL1, SLC25A34, TDO2, RP11-96L14.8, DCX, GFRA3, MEIS3, CYSRT1, WSB1, F7, RP11-395N6.4, KCNH8, GPD1, RP11-304C16.2, KLF2P2, RASA4CP,
ARVCF, AC208162.1, AC225828.1, AC254847.1, OCA2, HAPLN4, GUCY2C, C14orf132, RP13-619I2.2, PDX1, TMEM121B, EPOR, FOXA2, RPRM, RAB26, CCDC154, CYP27A1, HHATL, MVB12B, FAM222A, TMEM132B, RDH12, IHH, CAMKV, ADORA2A,
GPR142, CRTC1, DISP3, SGCD, DPP10, GABRA5, DIPK1B, ARX, LIN7A, CHODL, VIL1, FBRSL1, FAR2P3, MICAL1, CELSR3, CCR8, RP11-748L13.2, CAMSAP3, SLC16A11, RP11-185O21.1, EXOC7, PCDHA10, GPBAR1, MAGED2, GTF2I,
AL031601.4, PTCHD3P3, TCP10L2, RP11-272M24.2, ASCL1, RGS2, ARRDC4, LRRTM1, CD200, ARID3A, ELSPBP1, MLN, BTG2, GLTPD2, PLAGL1, ADAMTSL1, MNX1, RGL3, NRXN3, TMEM63C, LRRC53, DSP, FURIN, ZKSCAN1, GOLGA2P3Y,
TMPRSS6, CDKN1C, KLF2P3, RERE, RP4-669L17.8, SEZ6L2, SMIM18, SCN3A, RP11-589F5.4, ABCC8, LLGL1, GHRL, SLC18A1, F10, PCDHB5, ABHD15, PHC1, BCRP9, KCNK16, RASA4B, FAM219B, TMEM74B, GSE1, PBXIP1, IP6K2,
TARDBPP2, MAGED1, EVL, AMACR, FAR2P2, FGF17, PROX1, CDH12, AC104131.1, MEP1A, KIF19, SARM1, HES1, KCNK17, FFAR1, APLP1, ARF5, MAGED4B, DNMT3A, CXXC4, ESYT1, C2CD5, TENM3, POMT2, ASIC4,
HCN3, RP11-656G20.1, PPP6R2P1, GCK, PDZK1, FAM174B, PTPRN2, DDX17, SLC6A4, RCOR2, CACNG4, C2CD4C, RP5-967N21.2, UBTFL1, OLFM2, STX1A, TMEM37, CIROZ, KNDC1, NLGN4X, ULK1, TTLL6, SLC35E2B, TIA1, REC8,
TP53I13, CTNND2, ISL1, TLE5, FIGNL2, BACE1, LRATD1, GCH1, TOLLIP, XKR7, DUSP15, RTL5, ACSL1, PDE6B, TP53INP1, RPH3A, CYP4F27P, STX16-NPEPL1, NHLH2, KIF12, ROBO2, ITIH1, MGAM, MATCAP1, B3GALT2,
GPSM1, CCDC8, FOXP4, RPH3AL, HERC2P2, DCAF12L2, OR4A41P, CALY, ZBED3, KIF1A, CADM3, NINL, PPP1R1A, BRSK2, CNTN4, MID1IP1, LINC00265-2P, RBP4, FGF14, VGLL2, SLC16A12, SSBP3, TRIM46, CBFA2T2, AC124312.1
